GO term: actin crosslink formation
Species: Drosophila melanogaster
Database: Gene Ontology annotations
Description: The process in which two or more actin filaments are connected together by proteins that act as crosslinks between the filaments. The crosslinked filaments may be on the same or differing axes.
Identifier: GO:0051764
Synonyms: actin crosslinking; formation of actin crosslink
Parent terms: is a actin filament organization
Aspect: biological process
Evidence codes: IBA biological aspect of ancestor; IDA direct assay; IMP mutant phenotype

Genes annotated directly (6):
- cher (cheerio): involved in, IMP (part of syncytial embryo cellularization) PMID:31253650
- Fim (Fimbrin): involved in, IMP (part of syncytial embryo cellularization) PMID:31253650
- IRSp53 (Insulin receptor substrate 53 kDa): involved in, IBA
- pigs (pickled eggs): involved in, IBA
- Swip-1 (Swiprosin-1): involved in, IDA PMID:35524157
- wash (washout): involved in, IDA PMID:19633175
